MYSM1 (Myb like, SWIRM and MPN domains 1)
Homo sapiens, ChEA3 tissue library, skin

Content: genes co-expressed with the factor in samples of this tissue

Co-expressed genes (299):
OGT, AP000769.1, BIRC6, SOX5, NBPF5P, CREBZF, RP13-492C18.2, RYR2, CTD-2269E23.3, OR10D3, RP11-275A14.1, RP11-601H16.1, RP11-42L13.3, SYTL5, SUCLA2P2, OR8G2P, RP11-467M13.3, RBM39, AC000374.1, ACP6, EIF3FP1, MEOX2, DPY19L3, MYH13, FNBP4,
RP11-335E8.1, MYH4, OR8D1, PES1P1, BAGE2, AKAP8P1, TPTE, WDR27, AC104389.31, OR8D2, AC009310.1, OR51Q1, OR8B6P, OR8B4, OR8B2, POTEI, GOLGA2P11, PPFIBP1, ATXN3L, GS1-600G8.4, OR8B8, OR52D1, BTAF1, OR51I1, OR8X1P,
SLC5A3, AC073091.2, RP11-536C10.10, OR8B10P, OR51B6, OR51M1, MYH1, RP11-299H22.3, OR8G3, SRSF1P1, POTEG, SPICE1, COL19A1, POTEE, RP11-124L9.2, PCDHA3, OR51I2, SMG1P5, OR51J1, AACSP1, PCDHA8, SALL4P1, POU2F1, MED15P7, RBM12B,
CCDC144NL, RPL32P14, SLITRK5, ANKRD18A, CCDC144BP, DDX17, ANKRD30A, OR8G1, MED15P1, NFYAP1, CCDC14, OR8C1P, OR51B8P, RP11-419C19.1, OR51B3P, RP11-378I6.3, FAR2P2, CTD-2269E23.2, TUBB8P1, SUCLG2P4, CHRM3, DUXAP9, ALK, ADAM22, LUC7L3,
RP11-419C19.3, OR51B2, CHD6, TUFMP1, OR8A2P, NF1P6, MORC4, OR8B9P, SPATA31C2, NKTR, KHDC4, PMPCAP1, USP34, RP11-378I6.2, BMS1P22, AGMO, MTAP, OR51A10P, RPP40P1, KMT2C, SMG1, RP11-848G14.5, GTF2IP13, FAR2P1, UHRF2,
TFAP2B, BX004987.1, DNM3, GRAMD4P2, WI2-88277B6.1, CENPIP1, UBR5, NF1P8, RP11-345K9.3, EPHA3, LA16C-3G11.7, RP11-697E23.1, SHROOM4, DCAF16, ZFC3H1, RP11-236F9.2, PNISR, GOLGA8A, RP11-381O7.3, AC002075.3, ZNF780B, GAMTP2, DOCK4, ZFPM2, TBC1D4,
BOD1L1, FAR2P4, NAIP, MDM4, ACTBL2, OR8B1P, FAM241A, RP13-146A14.1, FP325317.1, PCDHA7, PARP8, CPSF6, PCDHA2, OR3D1P, THADA, RP4-789D17.4, PCDHA10, TMTC2, POLR2J2, RP11-574E24.3, RP11-702C7.1, ZNF800, EYA4, SORCS1, SLC26A2,
AC136616.1, MON2, MMP16, RP11-536C10.26, TMPRSS5, DMRTA1, NF1, TNRC6A, SLC25A24P1, NR2C2, GRIA2, RP11-460N11.2, SFT2D2, KDM4C, TUT4, SNX18P3, SREK1, ZNF75BP, ERVW-1, PHF2P2, INPP5F, PHACTR2P1, PHF14, TRPM3, NSUN5P1,
SLC6A10P, RAC1P9, ADGRV1, ZNF207, FOXR2, RP11-1023L17.1, VPS13A, COA1, HERC2P2, TMEM161B, UGGT2, RGPD2, WASH5P, SPDYE16, AL356585.1, AL356585.2, DCAF8, KNTC1, RP11-498E11.2, UBR4, TIGD1, DYNC2H1, RP11-373A6.1, RP11-488L18.4, POTEH,
PRP4K, VPS13C, KMT2A, TAS2R3, H2AP, ATR, MZF1, DNHD1, RP11-15J10.8, AQP7P1, AL121578.5, BNIP3P4, ABCC6P1, SRSF11, RBM15, OR5AW1P, ELMO1, BICD1, OR13G1, ZSWIM6, RPL32P3, BX072566.1, SMG1P1, RP11-262H14.5, OR8Q1P,
RP11-1023L17.2, DNM1, ZNF355P, TBX10, OR51K1P, KYNU, OR6L2P, MS4A13, LRP6, N4BP2, COL9A3, RP11-313J2.1, DMTF1, RP11-1264N5.1, RP11-746P2.3, PRKDC, BRWD1, AQP7, CTD-2134P3.2, DPPA3P3, OR8B3, ZNF736, RP11-1415C14.3, AL589743.1, NBPF4,
GRM8, SLC16A6P1, RP11-344E13.1, NOPCHAP1, RP11-746P2.6, ERBB3, AHSA2P, VWA8, NBEA, MOSMO, HGF, AL121578.7, AC104057.1, RBM26, FTO, SCART1, STAG3, CHD7, ZMYM2, TXNL1P1, HMGCR, TAF1, CLIP4, SRGAP2
